Organism: Homo sapiens
Source: miEAA, miRTarBase mature

microRNAs (1):
hsa-miR-155-5p

microRNA set: MUS81
